Disease: Atrial Septal Defects
Species: Homo sapiens
Database: DisGeNET, all sources
UMLS: C0018817
Class: Congenital Abnormality

Score 0.3 or more (7):
- NKX2-5 (NK2 homeobox 5)
- GATA4 (GATA binding protein 4)
- PQBP1 (polyglutamine binding protein 1)
- MYH6 (myosin heavy chain 6)
- TRIP12 (thyroid hormone receptor interactor 12)
- MYT1L (myelin transcription factor 1 like)
- GABRQ (gamma-aminobutyric acid type A receptor subunit theta)

Score 0.1 to 0.3 (250):
CCN1, NTF3, ACTC1, FOXC1, TBX5, TLL1, PTPN11, PTEN, BMPR1A, COMT, EVC, GATA6, NODAL, MAP2K1, TTN, SALL4, SHANK3, B3GLCT, ABL1, ACTL6A, JAG1, ANK1, ARSD, ARVCF, ATIC,
RERE, ATP6V1A, ATP6V1E1, BCR, BMP2, BRCA1, BRAF, BRCA2, BUB1, BUB1B, MYRF, TMEM258, LYST, CHRM3, COL1A1, COL5A1, COL5A2, COX7B, CREBBP, CRKL, CYP11A1, DHCR7, DMD, DNMT3A, ECE1,
ELN, EP300, ERCC4, FANCA, FANCC, FANCD2, FANCE, FANCB, FANCF, FANCG, FBN2, FKTN, GPC4, FGFR1, FGFR3, FGFR2, FOXF1, FLNB, GDF1, GJA1, GPC3, GLI1, GLI3, GP1BB, GPX4,
GTF2I, HCCS, HNRNPK, HRAS, HSPA9, HSPG2, KIF11, KRAS, LETM1, LIMK1, LMNA, MEIS2, KMT2A, MMP2, MMP14, MMUT, MYH7, NFIX, NOTCH2, ROR2, PAX3, PCNT, PIGA, PIK3R2, POLA1,
POR, MAPK1, MAP2K2, MASP1, PEX19, RAD21, RAD51, RAD51C, RAF1, RFC2, RIT1, RPL5, RPL27, RPS17, RREB1, SALL1, SCN4A, SKIC2, SMARCE1, SMN1, SNRPB, SON, SOS1, STIM1, STK4,
ABCC8, TALDO1, TBX1, TBX2, NKX2-1, HIRA, UFD1, KDM6A, CLIP2, NSD2, NELFA, WT1, XRCC2, ZIC3, PCGF2, KAT6A, SHOC2, KMT2D, MKKS, USP9X, RBM10, SMC1A, NAA10, ARID1A, CDC45,
CDK13, BAZ1B, SMC3, BUB3, TRIP13, EFTUD2, LONP1, TBX4, GTF2IRD1, SEC24C, SKIC3, CEP57, SEMA3E, TMEM94, KIAA0586, ZEB2, FIG4, WASHC5, RBM8A, MED12, GPC6, ZMPSTE24, TRAIP, CITED2, MAD2L2,
SLC19A2, KDM5B, TXNL4A, MRAS, SPECC1L, SIK3, TGDS, HAAO, KAT6B, PIGN, NIPBL, SH2B1, C2CD3, SETBP1, AUTS2, VPS33B, TBL2, NPHP3, CCDC22, UBE2T, SLC25A24, TBX22, ZDHHC9, DACT1, LARP7,
DYNC2LI1, OTUD6B, RAB23, TMCO1, NDUFB11, BCOR, AGGF1, FANCL, RFWD3, SETD5, FANCI, ASXL2, CHD7, VAC14, HDAC8, KIF15, ARID1B, ARHGAP31, FANCM, XYLT2, STRA6, NSD1, NXN, UPF3B, PALB2,
CEP290, BRIP1, PHF6, SLX4, TMEM87B, UBE3B, NEK9, G6PC3, CHST14, MMP21, B3GALT6, EVC2, AMER1, GATA5, CCBE1, CEP120, ESCO2, ASXL1, UBR1, JMJD1C, KANSL1, CTU2, DIPK1A, RNU4ATAC, TTN-AS1

Score below 0.1, mostly text-mined (127):
- PITX2 (paired like homeodomain 2)
- SMS (spermine synthase)
- TBX20 (T-box transcription factor 20)
- RSS
- CYP11B2 (cytochrome P450 family 11 subfamily B member 2)
- ACTA2 (actin alpha 2, smooth muscle)
- CRP (C-reactive protein)
- IL1B (interleukin 1 beta)
- IL18 (interleukin 18)
- ACTB (actin beta)
- ASNS (asparagine synthetase (glutamine-hydrolyzing))
- BDNF (brain derived neurotrophic factor)
- BMP4 (bone morphogenetic protein 4)
- CYP1B1 (cytochrome P450 family 1 subfamily B member 1)
- MSX1 (msh homeobox 1)
- MTHFR (methylenetetrahydrofolate reductase)
- WNT1 (Wnt family member 1)
- SHANK2 (SH3 and multiple ankyrin repeat domains 2)
- CNTNAP2 (contactin associated protein 2)
- STX18 (syntaxin 18)
- ACTA1 (actin alpha 1, skeletal muscle)
- ACTN4 (actinin alpha 4)
- ANGPT2 (angiopoietin 2)
- ARSA (arylsulfatase A)
- OPN1SW (opsin 1, short wave sensitive)
- BMPR2 (bone morphogenetic protein receptor type 2)
- FOXL2 (forkhead box L2)
- CACNA1C (calcium voltage-gated channel subunit alpha1 C)
- CAPG (capping actin protein, gelsolin like)
- CAT (catalase)
- CCNA2 (cyclin A2)
- CDH11 (cadherin 11)
- COL4A1 (collagen type IV alpha 1 chain)
- CYP2E1 (cytochrome P450 family 2 subfamily E member 1)
- DMPK (DM1 protein kinase)
- DPYSL3 (dihydropyrimidinase like 3)
- EFNB1 (ephrin B1)
- ELK3 (ETS transcription factor ELK3)
- F2 (coagulation factor II, thrombin)
- FOXE3 (forkhead box E3)
- FMR1 (fragile X messenger ribonucleoprotein 1)
- GRM5 (glutamate metabotropic receptor 5)
- GRM7 (glutamate metabotropic receptor 7)
- HLA-DRB1 (major histocompatibility complex, class II, DR beta 1)
- HTC2 (hypertrichosis 2 (generalized, congenital))
- IL1A (interleukin 1 alpha)
- IL4 (interleukin 4)
- IL6 (interleukin 6)
- CXCL8 (C-X-C motif chemokine ligand 8)
- ISL1 (ISL LIM homeobox 1)
- KLRC2 (killer cell lectin like receptor C2)
- LGALS7 (galectin 7)
- LRPAP1 (LDL receptor related protein associated protein 1)
- SMAD4 (SMAD family member 4)
- MECP2 (methyl-CpG binding protein 2)
- MEFV (MEFV innate immunity regulator, pyrin)
- MMP3 (matrix metallopeptidase 3)
- MSX2 (msh homeobox 2)
- MYBPC3 (myosin binding protein C3)
- NOS3 (nitric oxide synthase 3)
- NOTCH3 (notch receptor 3)
- NPPA (natriuretic peptide A)
- OPRD1 (opioid receptor delta 1)
- PCSK6 (proprotein convertase subtilisin/kexin type 6)
- PAX6 (paired box 6)
- PCYT1A (phosphate cytidylyltransferase 1A, choline)
- PITX3 (paired like homeodomain 3)
- POMC (proopiomelanocortin)
- PPP3CA (protein phosphatase 3 catalytic subunit alpha)
- MAPK3 (mitogen-activated protein kinase 3)
- RELN (reelin)
- PSD (pleckstrin and Sec7 domain containing)
- PTH (parathyroid hormone)
- SAA1 (serum amyloid A1)
- SAA2 (serum amyloid A2)
- SCN2A (sodium voltage-gated channel alpha subunit 2)
- SNAP25 (synaptosome associated protein 25)
- SOD1 (superoxide dismutase 1)
- CDKL5 (cyclin dependent kinase like 5)
- SYN2 (synapsin II)
- TGFB1 (transforming growth factor beta 1)
- TGFBR2 (transforming growth factor beta receptor 2)
- TNF (tumor necrosis factor)
- TNFRSF1A (TNF receptor superfamily member 1A)
- SUMO1 (small ubiquitin like modifier 1)
- VEGFA (vascular endothelial growth factor A)
- DGCR6 (DiGeorge syndrome critical region gene 6)
- LZTR1 (leucine zipper like post translational regulator 1)
- AXIN1 (axin 1)
- NRP1 (neuropilin 1)
- TSHZ1 (teashirt zinc finger homeobox 1)
- WDHD1 (WD repeat and HMG-box DNA binding protein 1)
- PHB2 (prohibitin 2)
- KDM4C (lysine demethylase 4C)
- ZFPM2 (zinc finger protein, FOG family member 2)
- HEY2 (hes related family bHLH transcription factor with YRPW motif 2)
- PHGDH (phosphoglycerate dehydrogenase)
- INTU (inturned planar cell polarity protein)
- PLAC8 (placenta associated 8)
- ARID4B (AT-rich interaction domain 4B)
- HYDIN (HYDIN axonemal central pair apparatus protein)
- CHDH (choline dehydrogenase)
- CFC1 (cryptic, EGF-CFC family member 1)
- PCDHGA4 (protocadherin gamma subfamily A, 4)
- RTN4 (reticulon 4)
- NUFIP2 (nuclear FMR1 interacting protein 2)
- SHROOM3 (shroom family member 3)
- SIL1 (SIL1 nucleotide exchange factor)
- CNTNAP3 (contactin associated protein family member 3)
- ELMOD3 (ELMO domain containing 3)
- EBPL (EBP like)
- ADO (2-aminoethanethiol dioxygenase)
- LBX2 (ladybird homeobox 2)
- NEXN (nexilin F-actin binding protein)
- SYTL4 (synaptotagmin like 4)
- RBM45 (RNA binding motif protein 45)
- OSR1 (odd-skipped related transcription factor 1)
- SLFN14 (schlafen family member 14)
- MIRLET7B (microRNA let-7b)
- MIR139 (microRNA 139)
- MIR27A (microRNA 27a)
- MDD1 (Major depressive disorder)
- TARP (TCR gamma alternate reading frame protein)
- MIR499A (microRNA 499a)
- MIR486-1 (microRNA 486-1)
- LGALS7B (galectin 7B)
- CERNA3 (competing endogenous lncRNA 3 for miR-645)
